Organism: Homo sapiens
Source: DSigDB
Evidence: ChEMBL activity

Targets (5):
- SENP2 (SUMO specific peptidase 2)
- EHMT2 (euchromatic histone lysine methyltransferase 2): Potency 1000.0 nM
- GMNN (geminin DNA replication inhibitor): Potency 19952.6 nM
- ANXA2 (annexin A2)
- THPO (thrombopoietin): Potency 1584.9 nM

Compound: N-ethylmaleimide
